# exocytosis

Organism: Drosophila melanogaster
Source: Gene Ontology annotations
Aspect: biological process
Evidence codes: IBA biological aspect of ancestor; IEA electronic annotation; IMP mutant phenotype; ISS sequence or structural similarity; TAS traceable author statement

A process of secretion by a cell that results in the release of intracellular molecules (e.g. hormones, matrix proteins) contained within a membrane-bounded vesicle. Exocytosis can occur either by full fusion, when the vesicle collapses into the plasma membrane, or by a kiss-and-run mechanism that involves the formation of a transient contact, a pore, between a granule (for example of chromaffin cells) and the plasma membrane. The latter process most of the time leads to only partial secretion of the granule content. Exocytosis begins with steps that prepare vesicles for fusion with the membrane (tethering and docking) and ends when molecules are secreted from the cell.

Genes annotated directly (18):
- Snap25 (Synaptosomal-associated protein 25kDa): involved in, IBA; IEA
- jagn (jagunal): involved in, IMP PMID:17389229
- Amph (Amphiphysin): involved in, TAS PMID:14630214
- Sec6 (Secretory 6): involved in, IMP PMID:15897260; IEA; IBA
- Tomosyn (tomosyn): involved in, ISS; IBA
- Snap24 (Synaptosomal-associated protein 24kDa): involved in, IBA; IEA
- Csp (Cysteine string protein): involved in, IMP PMID:10934253
- pkaap (pkaap): involved in, IMP PMID:27190105
- rb (ruby): involved in, IMP PMID:21149569
- cm (carmine): involved in, IMP PMID:21149569
- Rab6 (Rab6): involved in, IMP PMID:17329360
- Exo84 (Exocyst 84): involved in, IEA
- Syx5 (Syntaxin 5): involved in, IMP PMID:12435359
- cac (cacophony): involved in, IMP PMID:14715138
- g (garnet): involved in, IMP PMID:21149569
- Rop (Ras opposite): involved in, TAS PMID:12667755; IEA
- Rim (Rab3 interacting molecule): involved in, IEA
- Fife (fife): involved in, IEA

Genes annotated directly: involved in, IBA (25):
- Rab10 (Rab10)
- btsz (bitesize)
- Sec10 (Secretory 10)
- wash (washout)
- Scamp (scamp)
- Rab11 (Rab11)
- Cadps (Calcium-dependent secretion activator)
- Syx4 (Syntaxin 4)
- Rab27 (Rab27)
- CCDC53 (Coiled-coil domain containing 53)
- Rab9D (Rab at 9D)
- Syx17 (Syntaxin 17)
- Snap29 (Synaptosomal-associated protein 29kDa)
- RabX2 (RabX2)
- Sec15 (Secretory 15)
- Vamp7 (Vesicle-associated membrane protein 7)
- Rab8 (Rab8)
- Rab9Fb (Rab at 9Fb)
- Rab40 (Rab40)
- Rab9E (Rab at 9E)
- RabX4 (RabX4)
- Rab3 (Rab3)
- Rab9Fa (Rab at 9Fa)
- Rab9Db (Rab at 9Db)
- Syx1A (Syntaxin 1A)

Genes annotated directly: involved in, IEA; IBA (4):
Exo70 Sec3 Sec5 Sec8

Further genes annotated to more specific terms (40):
- ALiX (ALG-2 interacting protein X)
- alphaSnap (alpha Soluble NSF attachment protein)
- CDase (Ceramidase)
- Chc (Clathrin heavy chain)
- comt (comatose)
- cpx (complexin)
- gammaSnap1 (gamma Soluble NSF attachment protein 1)
- gammaSnap2 (gamma Soluble NSF attachment protein 2)
- Hip14 (Huntingtin-interacting protein 14)
- Hrs (Hepatocyte growth factor regulated tyrosine kinase substrate)
- Hsp83 (Heat shock protein 83)
- Mctp (Multiple C2 domain and transmembrane region protein)
- mfr (misfire)
- mth (methuselah)
- myd (mayday)
- Nsf2 (N-ethylmaleimide-sensitive factor 2)
- nSyb (neuronal Synaptobrevin)
- PICK1 (Protein interacting with C kinase 1)
- Rab35 (Rab35)
- Rab7 (Rab7)
- Rip11 (Rab11 interacting protein)
- Rph (Rabphilin)
- Scp1 (Sarcoplasmic calcium-binding protein 1)
- shi (shibire)
- Snapin (SNAP associated protein)
- stac (staccato)
- Stip1 (Stress induced phosphoprotein 1)
- stmA (stambha A)
- Swip-1 (Swiprosin-1)
- Syn (Synapsin)
- Syngr (Synaptogyrin)
- Syt1 (Synaptotagmin 1)
- Syt4 (Synaptotagmin 4)
- Syt7 (Synaptotagmin 7)
- Sytalpha (Synaptotagmin alpha)
- Sytbeta (Synaptotagmin beta)
- unc-13 (unc-13)
- unc-13-4A (unc-13-4A)
- Vap33 (VAMP-associated protein 33kDa)
- Vps45 (Vacuolar protein sorting 45)

Identifier: GO:0006887
Synonyms: vesicle exocytosis
Parent terms: is a vesicle-mediated transport; is a secretion by cell
Child terms with annotated genes: regulated exocytosis (44); exocytic process (21); exosomal secretion (10)
